# ML-7

Organism: Homo sapiens
Source: DSigDB
Evidence: ChEMBL activity

Targets (4):
- CYP1A2 (cytochrome P450 family 1 subfamily A member 2): AC50 10000.0 nM
- CYP2D6 (cytochrome P450 family 2 subfamily D member 6 (gene/pseudogene)): Potency 10000.0 nM; AC50 10000.0 nM
- DRD1 (dopamine receptor D1): Potency 14125.4 nM
- CYP3A4 (cytochrome P450 family 3 subfamily A member 4): AC50 12589.2 nM; Potency 12589.3 nM
